Disease: aromatic L-amino acid decarboxylase deficiency
Species: Drosophila melanogaster
Database: Alliance of Genome Resources disease annotations
Description: An inherited metabolic disorder that is characterized by reduced production of serotonin and dopamine resulting in hypotonia, hypokinesia, ptosis oculogyric crises, and signs of autonomic dysfunction, and has material basis in autosomal recessive inheritance of homozygous or compound heterozygous mutation in the dopa decarboxylase gene (DDC) on chromosome 7p12.
Identifier: DOID:0090123
Synonyms: AADCD; AADC deficiency; aromatic amino acid decarboxylase deficiency; DDC deficiency; deficiency of aromatic-L-amino-acid decarboxylase; DOPA decarboxylase deficiency
Parent terms: is a amino acid metabolic disorder
Evidence codes: IEA electronic annotation

Associated genes (2):
- Ddc (Dopa decarboxylase): implicated via orthology, IEA based on DDC (Hsa), Ddc (Mmu)
- amd (alpha methyl dopa-resistant): implicated via orthology, IEA based on DDC (Hsa), Ddc (Mmu)
